GO term: chondrocyte hypertrophy
Species: Rattus norvegicus
Database: Gene Ontology annotations
Description: The growth of a chondrocyte, where growth contributes to the progression of the chondrocyte over time.
Identifier: GO:0003415
Parent terms: is a developmental cell growth; part of chondrocyte development
Child terms with annotated genes: growth plate cartilage chondrocyte growth (6)
Aspect: biological process
Evidence codes: IEA electronic annotation; ISO sequence orthology; ISS sequence or structural similarity

Genes annotated directly (4):
- Ext1 (exostosin glycosyltransferase 1): acts upstream of or within, ISO
- Gusb (glucuronidase, beta): acts upstream of or within, ISO
- Mex3c (mex-3 RNA binding family member C): acts upstream of or within, ISO
- Sox9 (SRY-box transcription factor 9): involved in, ISS; IEA; ISO

Further genes annotated to more specific terms (4):
Cst5, Tgfbr2, Ctdspl2, Rarg
